Organism: Homo sapiens
Source: miEAA, miRTarBase mature

microRNAs (13):
- hsa-miR-26b-5p
- hsa-miR-627-3p
- hsa-miR-7152-5p
- hsa-miR-6737-3p
- hsa-miR-221-3p
- hsa-miR-148b-3p
- hsa-miR-181a-5p
- hsa-miR-7157-3p
- hsa-miR-6882-3p
- hsa-miR-1914-5p
- hsa-miR-27b-5p
- hsa-miR-5008-3p
- hsa-miR-3074-5p

microRNA set: PCDHA4
